Pagr1a (PAXIP1 associated glutamate rich protein 1A)
Mus musculus, TransmiR v3, ChIP-seq

Level 1: binding at a predicted promoter (1):
- mmu-mir-7054
